# Macrovesicular hepatic steatosis

Organism: Homo sapiens
Source: Human Phenotype Ontology gene annotations

A form of hepatic steatosis characterized by the presence of large, lipid-laden vesicles in the affected hepatocytes.

Genes with this phenotype in their diseases (18):
- DOCK2 (dedicator of cytokinesis 2): DOCK2 deficiency (OMIM:616433, 1/5)
- CPT2 (carnitine palmitoyltransferase 2): carnitine palmitoyl transferase II deficiency, neonatal form (OMIM:608836); Carnitine Palmitoyltransferase II Deficiency, Infantile (OMIM:600649)
- NDUFAF1 (NADH:ubiquinone oxidoreductase complex assembly factor 1): mitochondrial complex I deficiency, nuclear type 11 (OMIM:618234)
- NEUROG3 (neurogenin 3): congenital malabsorptive diarrhea 4 (OMIM:610370, 1/1)
- POLG (DNA polymerase gamma, catalytic subunit): Mitochondrial neurogastrointestinal encephalomyopathy (ORPHA:298, occasional)
- MICOS13 (mitochondrial contact site and cristae organizing system subunit 13): combined oxidative phosphorylation deficiency 37 (OMIM:618329, 2/2)
- LIG3 (DNA ligase 3): Mitochondrial neurogastrointestinal encephalomyopathy (ORPHA:298, occasional)
- SLC25A13 (solute carrier family 25 member 13): neonatal intrahepatic cholestasis due to citrin deficiency (OMIM:605814, 1/1)
- CYP7A1 (cytochrome P450 family 7 subfamily A member 1): Hypercholesterolemia due to cholesterol 7alpha-hydroxylase deficiency (ORPHA:209902, very frequent)
- TRMU (tRNA mitochondrial 2-thiouridylase): acute infantile liver failure due to synthesis defect of mtDNA-encoded proteins (OMIM:613070, 2/2)
- MTX2 (metaxin 2): mandibuloacral dysplasia progeroid syndrome (OMIM:619127, 2/7)
- TYMP (thymidine phosphorylase): Mitochondrial neurogastrointestinal encephalomyopathy (ORPHA:298, occasional)
- MPV17 (mitochondrial inner membrane protein MPV17): mitochondrial DNA depletion syndrome 6 (hepatocerebral type) (OMIM:256810, 3/8)
- LYRM4 (LYR motif containing 4): combined oxidative phosphorylation deficiency 19 (OMIM:615595, 1/2)
- NAA10 (N-alpha-acetyltransferase 10, NatA catalytic subunit): Ogden syndrome (OMIM:300855, 1/8)
- RRM2B (ribonucleotide reductase regulatory TP53 inducible subunit M2B): Mitochondrial neurogastrointestinal encephalomyopathy (ORPHA:298, occasional)
- EARS2 (glutamyl-tRNA synthetase 2, mitochondrial): leukoencephalopathy-thalamus and brainstem anomalies-high lactate syndrome (OMIM:614924, occasional)
- VPS33A (VPS33A core subunit of CORVET and HOPS complexes): mucopolysaccharidosis-plus syndrome (OMIM:617303, 1/2)

Identifier: HP:0001403
Synonyms: Macrovesicular steatosis
Parent terms: is a Hepatic steatosis
